Organism: Mus musculus
Source: MSigDB 2026.2.Mm, GO biological process

Members (6):
Bmi1, Foxp3, Il1a, Il1b, Ripk2, Shh

Gene set: GOBP_POSITIVE_REGULATION_OF_IMMATURE_T_CELL_PROLIFERATION
positive regulation of immature T cell proliferation
Exact source: GO:0033091
